GLI1 (GLI family zinc finger 1)
Homo sapiens, ChEA3, GTEx co-expression library

Content: the 300 genes whose expression follows the factor's most closely across GTEx samples

Co-expressed genes (300):
GAS2L3, EGFL8, PLEKHA4, BMP8B, FOXD3-AS1, ARHGAP19, FOXD3, PMP22, PRX, ANGPTL7, LMO7DN, ITGA6, LCTL, NEK1, CLDN19, DCLK3, DHH, ARHGEF10, LMTK1, NCMAP, DRP2, WNT6, PTCH1, SORCS1, MIA,
SPTBN5, COL6A4P1, APOD, KANK4, OR6B2, LGI4, BIRC7, AHNAK, NGFR, COL28A1, PAPLN, LMO7DN-IT1, SEMA3B, MPZ, FOXD2, CNTF, HSPA12A, INF2, SHC4, IL17B, TMPRSS5, SOX10, IGFBP6, GFRA3, LINC02529,
SLC2A1, OR6B3, SFRP5, ABCA8, KIF19, PRICKLE1, ST6GALNAC2, EMILIN3, CDH19, ENTPD2, SFRP4, SLC25A48, PTCH2, ITGB8, EPB41L2, VIT, KCNK12, PTPDC1, ARHGAP39, AHR, PRIMA1, INSC, PRRG3, SBSPON, MEOX2,
MICALL2, DACT1, EBF2, ABCA10, CAHM, FIGN, SMCO3, LINC01028, SYT10, ZDHHC8, USP53, FLNB, PDGFRL, THSD7A, SEMA4C, ITGB4, SCN7A, RHBDF1, LTBP4, EHBP1, CHL1-AS1, TMEM215, MIR657, GJC3, NR2F2,
SLC22A3, SECISBP2L, STARD13, EXOSC10, PLEC, FMNL3, CASKIN2, GNRH1, CHL1-AS2, ADAMTS14, SH3PXD2A, MFAP5, LINC02567, NRBP2, MATN2, FAM180B, FGFBP2, CLCN2, TLDC2, FLRT2, SHH, FIBIN, VWA1, AFAP1L2, SORCS2,
IL9, PTGFR, XKR4, MXRA8, DLEU7, NRIP2, SH3TC2-DT, SEMA5A, EGR2, GAB1, FOXD2-AS1, ENPP6, FZD1, MACC1-AS1, CDH7, TJP1, ZBTB37, PTPRU, BNC2, EXTL1, AKAP19, ADD3, KLRG2, TNS3, FER,
FOXE3, SAMHD1, SPARC, STARD9, PHLDA3, SH3TC2, SLC44A2, SPTBN1, PEAR1, LINC00924, PHLDB1, CYP2U1, MATN3, PODN, RAB3IL1, UACA, PLXNB3, BICD1, CYB5R2, IL34, SFSWAP, MAP3K11, CHL1, ARHGEF40, TET1,
OR2AT4, PROS1, LINC02181, MBOAT1, VIM, PLSCR4, ARHGAP42, ST8SIA6-AS1, PODNL1, KCNQ1OT1, NR2F2-AS1, SAP30BP, FLVCR2, WDR86, NCKAP5L, NHS, PLAG1, TIMP2, RGL1, SCUBE1, ADCY3, ITPRID2, SORBS3, TLE1, ALLC,
TAX1BP3, FRMD8, ABCA9, SLC66A3, TSC22D3, SESN3, STARD3, SOX13, PI4KB, PRELID3A, TTLL3, TRIB2, KIAA1755, PTPRS, DPYD-AS1, TENM3-AS2, ARHGEF37, GRIK3, ANKRD50, LRCH3, SENP7, KANSL1L, PTPN9, STK11IP, CDO1,
MYOC, LHCGR, PCOLCE-AS1, GULP1, UTRN, IL1RAPL1, ZMAT1, GAL3ST1, ARHGAP15, PIK3R1, CYP1B1, DENND6A, DOCK5, CLDN20, LINC02450, TAFA5, PARD3B, VPS13C, PXN, SERPINB9, NUMBL, CADM4, EVC, LINC02233, NDRG1,
SRRM1, DCDC2C, EVI5, FZD2, RDH10-AS1, DICER1, BEST1, SHOX2, FIGNL2, LGI2, CUEDC2, CD81, WSB1, MAPK8IP1, RBMS3, PDZRN4, DMD, LINC01310, BBS2, S100B, LCNL1, GSN-AS1, TRDMT1, PLLP, CCL26,
LHFPL6, ERCC6L2, GLDN, LINC02473, ENDOD1, THBS4, C12orf56, LINC02242, RBM5, FGF4, RTKN, CNTN4-AS2, FAM178B, ANKRD30B, ENTHD1, SCN9A, CST1, GSN, TSPAN15, SLC6A20, ANKRD36, EML3, SH3D19, SBF1P1, TERF1
